elf1
Homo sapiens, Harmonizome dataset GeneRIF Biological Term Annotations

Human embryonic stem cell line ELF-1 was derived from a human embryo in the Ellison Stem Cell Core at the University of Washington, Seattle, WA. (Experimental Factor Ontology, EFO_0005901)

Set type: biological term
Association: gene-biological term associations from literature-supported statements describing functions of genes
Measurement: association by literature curation

Genes (16):
- BIRC5 (baculoviral IAP repeat containing 5)
- CD247 (CD247 molecule)
- CREB1 (cAMP responsive element binding protein 1)
- EFNA2 (ephrin A2)
- EGR1 (early growth response 1)
- EGR3 (early growth response 3)
- ELF1 (E74 like ETS transcription factor 1)
- FCER1G (Fc epsilon receptor Ig)
- FLI1 (Fli-1 proto-oncogene, ETS transcription factor)
- GABPA (GA binding protein transcription factor subunit alpha)
- MEIS1 (Meis homeobox 1)
- PF4 (platelet factor 4)
- PYGO2 (pygopus family PHD finger 2)
- SP1 (Sp1 transcription factor)
- TGFB1 (transforming growth factor beta 1)
- VEGFA (vascular endothelial growth factor A)
